negative regulation of natural killer cell mediated cytotoxicity
Rattus norvegicus, Gene Ontology annotations

Any process that stops, prevents, or reduces the rate of natural killer mediated cytotoxicity.

Identifier: GO:0045953
Synonyms: down regulation of natural killer cell mediated cytotoxicity; down-regulation of natural killer cell mediated cytotoxicity; downregulation of natural killer cell mediated cytotoxicity; negative regulation of natural killer cell mediated cell death; negative regulation of natural killer cell mediated cell killing; negative regulation of NK cell mediated cell death
Parent terms: is a negative regulation of leukocyte mediated cytotoxicity; is a negative regulation of natural killer cell mediated immunity; is a regulation of natural killer cell mediated cytotoxicity
Regulates: negatively regulates natural killer cell mediated cytotoxicity
Child terms with annotated genes: negative regulation of natural killer cell mediated cytotoxicity directed against tumor cell target (4); protection from natural killer cell mediated cytotoxicity (8); negative regulation of natural killer cell degranulation (2)
Aspect: biological process
Evidence codes: IDA direct assay; IEA electronic annotation; IMP mutant phenotype; ISO sequence orthology; ISS sequence or structural similarity

Genes annotated directly (8):
- Crk (CRK proto-oncogene, adaptor protein): involved in, IMP PMID:18835194
- Klrb1b (killer cell lectin-like receptor subfamily B member 1B): acts upstream of or within, ISO
- Igf2 (insulin-like growth factor 2): involved in, IDA PMID:9021955
- Sh2d1b2 (SH2 domain containing 1B2): acts upstream of or within, ISO
- Gfer (growth factor, augmenter of liver regeneration): involved in, IDA PMID:9021955
- Tigit (T cell immunoreceptor with Ig and ITIM domains): involved in, IEA; ISO
- RT1-A1 (RT1 class Ia, locus A1): involved in, IMP PMID:10837412
- Klrd1 (killer cell lectin like receptor D1): involved in, ISS; ISO

Genes annotated directly: involved in, ISO (13):
- Nectin4 (nectin cell adhesion molecule 4)
- Pvr (PVR cell adhesion molecule)
- Arrb2 (arrestin, beta 2)
- Nectin2 (nectin cell adhesion molecule 2)
- RT1-A2 (RT1 class Ia, locus A2)
- Inpp5d (inositol polyphosphate-5-phosphatase D)
- Clec12b (C-type lectin domain family 12, member B)
- Lgals5 (galectin 5)
- RT1-CE5 (RT1 class I, locus CE5)
- Mill1 (MHC I like leukocyte 1)
- RT1-M3-1 (RT1 class Ib, locus M3, gene 1)
- Grb2 (growth factor receptor bound protein 2)
- Klrc1 (killer cell lectin like receptor C1)

Further genes annotated to more specific terms (10):
Klre1 Tap1 Serpinb9 Clec2d RT1-CE16 Ceacam1 Tap2 Havcr2 Serpinb3a Tgfb1
